Organism: Homo sapiens
Source: Gene Ontology annotations
Aspect: biological process
Evidence codes: IBA biological aspect of ancestor; IDA direct assay; IEA electronic annotation; IMP mutant phenotype; ISS sequence or structural similarity

Genes annotated directly (8):
- ERBIN (erbb2 interacting protein): involved in, IMP (occurs in monocyte; causally upstream of positive regulation of gene expression) PMID:16203728
- INAVA (innate immunity activator): involved in, IMP PMID:28436939
- JAG1 (jagged canonical Notch ligand 1): involved in, IEA
- NAGK (N-acetylglucosamine kinase): involved in, IDA PMID:36002575
- NLRP1 (NLR family pyrin domain containing 1): involved in, ISS
- NOD2 (nucleotide binding oligomerization domain containing 2): involved in, IDA PMID:12514169; IDA PMID:12626759; IDA PMID:15044951; IDA PMID:15998797; 7 more
- NOTCH1 (notch receptor 1): involved in, IEA
- TNFAIP3 (TNF alpha induced protein 3): involved in, IEA

Further genes annotated to more specific terms (9):
ARHGEF2 CHMP5 IRF5 LDOC1 NOD1 PTPN22 RIPK2 TRIM41 VIM

GO term: response to muramyl dipeptide
Any process that results in a change in state or activity of an organism (in terms of movement, secretion, enzyme production, gene expression, etc.) as a result of a muramyl dipeptide stimulus. Muramyl dipeptide is derived from peptidoglycan.
Identifier: GO:0032495
Parent terms: is a response to nitrogen compound; is a response to oxygen-containing compound
Child terms with annotated genes: detection of muramyl dipeptide (1); cellular response to muramyl dipeptide (10)
